Organism: Homo sapiens
Source: miEAA, GO Annotations indirect mature

microRNAs (522):
hsa-miR-888-5p, hsa-miR-193b-5p, hsa-miR-641, hsa-miR-6719-3p, hsa-miR-383-5p, hsa-miR-1296-3p, hsa-miR-6756-3p, hsa-miR-548c-5p, hsa-miR-20b-5p, hsa-miR-5003-5p, hsa-miR-3913-5p, hsa-miR-146a-5p, hsa-miR-548b-3p, hsa-miR-744-5p, hsa-miR-181b-5p, hsa-miR-30c-5p, hsa-miR-20a-5p, hsa-miR-296-3p, hsa-miR-548p, hsa-miR-548ad-5p, hsa-miR-548d-5p, hsa-let-7i-5p, hsa-miR-149-5p, hsa-miR-1200, hsa-miR-6876-5p,
hsa-miR-4774-3p, hsa-miR-4495, hsa-miR-4432, hsa-miR-6127, hsa-miR-516a-3p, hsa-miR-3617-5p, hsa-miR-148b-3p, hsa-miR-1284, hsa-miR-137-3p, hsa-miR-140-3p, hsa-miR-380-3p, hsa-miR-766-3p, hsa-miR-6832-3p, hsa-miR-548o-5p, hsa-let-7d-5p, hsa-miR-302b-3p, hsa-miR-4271, hsa-miR-483-5p, hsa-miR-4476, hsa-miR-28-3p, hsa-miR-5189-5p, hsa-miR-379-3p, hsa-miR-548ba, hsa-miR-98-5p, hsa-miR-520h,
hsa-miR-6787-5p, hsa-miR-30d-5p, hsa-miR-520c-5p, hsa-miR-297, hsa-miR-8087, hsa-miR-196a-5p, hsa-miR-548n, hsa-miR-603, hsa-miR-4779, hsa-miR-6827-5p, hsa-miR-643, hsa-miR-3689b-3p, hsa-miR-1537-3p, hsa-miR-4300, hsa-miR-331-3p, hsa-miR-299-3p, hsa-miR-876-3p, hsa-miR-1296-5p, hsa-miR-30a-5p, hsa-miR-6891-5p, hsa-miR-16-5p, hsa-miR-3913-3p, hsa-miR-568, hsa-miR-887-5p, hsa-miR-125b-5p,
hsa-miR-6880-5p, hsa-miR-367-3p, hsa-miR-106b-5p, hsa-let-7f-2-3p, hsa-miR-760, hsa-miR-7154-3p, hsa-miR-193a-3p, hsa-miR-6513-5p, hsa-miR-6771-3p, hsa-miR-4777-5p, hsa-miR-6750-3p, hsa-miR-4755-5p, hsa-miR-4307, hsa-miR-661, hsa-miR-8084, hsa-miR-1281, hsa-miR-301a-3p, hsa-miR-935, hsa-miR-378a-5p, hsa-miR-190a-3p, hsa-miR-1185-1-3p, hsa-miR-552-5p, hsa-miR-4699-3p, hsa-miR-146b-5p, hsa-miR-522-5p,
hsa-miR-6720-5p, hsa-miR-548ay-5p, hsa-miR-4653-3p, hsa-miR-181d-5p, hsa-miR-3919, hsa-miR-450a-1-3p, hsa-miR-128-2-5p, hsa-miR-877-3p, hsa-miR-3122, hsa-miR-335-5p, hsa-miR-4768-3p, hsa-miR-1206, hsa-miR-4701-5p, hsa-miR-520f-5p, hsa-miR-3611, hsa-miR-570-3p, hsa-miR-203a-5p, hsa-miR-195-5p, hsa-miR-548ag, hsa-miR-6129, hsa-miR-4789-3p, hsa-miR-6859-5p, hsa-miR-518e-5p, hsa-miR-892b, hsa-miR-4436a,
hsa-miR-7852-3p, hsa-miR-4295, hsa-miR-4756-3p, hsa-miR-5692a, hsa-miR-1255b-2-3p, hsa-miR-181a-5p, hsa-miR-619-5p, hsa-miR-6888-3p, hsa-miR-9-3p, hsa-miR-100-5p, hsa-miR-548au-5p, hsa-miR-548ae-5p, hsa-miR-1244, hsa-miR-576-3p, hsa-miR-194-3p, hsa-miR-202-5p, hsa-miR-196a-3p, hsa-miR-488-5p, hsa-miR-5582-5p, hsa-miR-4435, hsa-miR-152-3p, hsa-miR-129-2-3p, hsa-miR-5089-5p, hsa-miR-4446-5p, hsa-miR-361-5p,
hsa-miR-508-5p, hsa-miR-4668-5p, hsa-miR-6133, hsa-miR-1226-3p, hsa-miR-6732-3p, hsa-miR-222-3p, hsa-miR-1-3p, hsa-miR-486-3p, hsa-miR-6074, hsa-miR-32-5p, hsa-miR-627-3p, hsa-miR-374a-5p, hsa-miR-549a-3p, hsa-miR-548am-5p, hsa-miR-587, hsa-miR-197-3p, hsa-miR-934, hsa-miR-6726-5p, hsa-miR-5697, hsa-miR-3922-3p, hsa-miR-21-5p, hsa-miR-4725-3p, hsa-miR-4467, hsa-miR-5000-3p, hsa-miR-3187-5p,
hsa-miR-548ab, hsa-miR-301b-3p, hsa-miR-4744, hsa-miR-199b-5p, hsa-miR-532-5p, hsa-miR-129-1-3p, hsa-miR-802, hsa-miR-3176, hsa-miR-3714, hsa-miR-183-5p, hsa-miR-193b-3p, hsa-miR-4775, hsa-miR-4677-5p, hsa-miR-7703, hsa-miR-22-5p, hsa-miR-759, hsa-miR-708-5p, hsa-miR-202-3p, hsa-miR-6506-5p, hsa-miR-4795-3p, hsa-miR-302a-3p, hsa-miR-1304-3p, hsa-miR-6090, hsa-miR-663a, hsa-miR-6847-5p,
hsa-miR-544b, hsa-miR-216a-3p, hsa-miR-516b-3p, hsa-miR-6780a-5p, hsa-miR-3689a-3p, hsa-miR-3151-5p, hsa-miR-1301-3p, hsa-miR-548as-5p, hsa-miR-4433a-3p, hsa-miR-1227-5p, hsa-miR-6797-5p, hsa-miR-1228-3p, hsa-miR-6815-5p, hsa-miR-589-5p, hsa-miR-186-5p, hsa-miR-4731-5p, hsa-miR-6780b-5p, hsa-miR-622, hsa-miR-940, hsa-miR-4517, hsa-miR-203a-3p, hsa-miR-3135a, hsa-miR-1305, hsa-miR-7977, hsa-miR-1249-5p,
hsa-miR-200b-3p, hsa-miR-3200-3p, hsa-miR-337-3p, hsa-miR-532-3p, hsa-miR-518f-5p, hsa-miR-6715b-3p, hsa-miR-302c-3p, hsa-miR-548c-3p, hsa-miR-4762-3p, hsa-miR-8076, hsa-miR-559, hsa-miR-526b-3p, hsa-miR-4324, hsa-miR-577, hsa-miR-7153-5p, hsa-miR-216b-5p, hsa-miR-7162-5p, hsa-miR-607, hsa-miR-548bb-5p, hsa-miR-642a-5p, hsa-miR-92a-3p, hsa-miR-498-5p, hsa-miR-3646, hsa-miR-548w, hsa-miR-4796-3p,
hsa-miR-3925-3p, hsa-miR-6130, hsa-miR-362-3p, hsa-miR-4735-3p, hsa-miR-4277, hsa-miR-3916, hsa-miR-6814-5p, hsa-miR-4709-5p, hsa-miR-188-3p, hsa-miR-4316, hsa-miR-6730-3p, hsa-miR-519a-5p, hsa-miR-5584-3p, hsa-miR-520c-3p, hsa-miR-6820-5p, hsa-miR-3159, hsa-miR-920, hsa-miR-6804-3p, hsa-miR-3651, hsa-miR-320a-3p, hsa-miR-3120-5p, hsa-miR-548ap-5p, hsa-miR-6878-3p, hsa-miR-548aq-5p, hsa-miR-484,
hsa-miR-3688-3p, hsa-miR-3125, hsa-miR-519c-5p, hsa-miR-1236-3p, hsa-miR-181c-5p, hsa-miR-1295a, hsa-miR-6788-5p, hsa-miR-3924, hsa-miR-4509, hsa-miR-363-3p, hsa-miR-6779-5p, hsa-miR-4522, hsa-miR-3684, hsa-miR-4755-3p, hsa-miR-4330, hsa-miR-6510-3p, hsa-miR-5011-5p, hsa-miR-200c-3p, hsa-miR-499a-5p, hsa-miR-411-3p, hsa-miR-6083, hsa-miR-5187-3p, hsa-miR-493-3p, hsa-miR-4793-3p, hsa-miR-5591-5p,
hsa-miR-4738-3p, hsa-miR-1185-2-3p, hsa-miR-500a-3p, hsa-miR-4657, hsa-miR-3941, hsa-miR-6077, hsa-miR-26b-5p, hsa-miR-6755-3p, hsa-miR-1825, hsa-miR-19b-3p, hsa-miR-3689c, hsa-miR-6764-5p, hsa-miR-345-3p, hsa-miR-448, hsa-miR-512-3p, hsa-miR-1294, hsa-miR-758-3p, hsa-miR-4716-5p, hsa-miR-612, hsa-miR-3662, hsa-miR-562, hsa-miR-34a-5p, hsa-miR-1301-5p, hsa-miR-26a-5p, hsa-miR-6860,
hsa-miR-3190-3p, hsa-miR-4717-5p, hsa-miR-15b-3p, hsa-miR-329-3p, hsa-miR-18a-5p, hsa-miR-3660, hsa-miR-101-5p, hsa-miR-5586-5p, hsa-miR-5680, hsa-miR-5688, hsa-miR-489-3p, hsa-miR-5700, hsa-miR-1915-3p, hsa-let-7a-5p, hsa-miR-548y, hsa-miR-520e-3p, hsa-miR-6802-5p, hsa-miR-93-5p, hsa-miR-6715a-3p, hsa-miR-18b-5p, hsa-miR-373-3p, hsa-miR-551b-5p, hsa-miR-7-5p, hsa-miR-548s, hsa-miR-3185,
hsa-miR-6808-5p, hsa-miR-6733-5p, hsa-miR-4458, hsa-miR-148a-3p, hsa-miR-92b-3p, hsa-miR-1277-5p, hsa-miR-615-3p, hsa-miR-4700-3p, hsa-miR-1908-5p, hsa-miR-5589-5p, hsa-let-7e-5p, hsa-miR-128-1-5p, hsa-miR-218-5p, hsa-miR-145-5p, hsa-miR-5704, hsa-miR-656-3p, hsa-miR-586, hsa-miR-372-3p, hsa-miR-208a-3p, hsa-miR-4511, hsa-miR-4526, hsa-miR-6512-3p, hsa-miR-548ai, hsa-miR-6124, hsa-miR-6502-5p,
hsa-miR-590-3p, hsa-miR-429, hsa-miR-770-5p, hsa-miR-520d-3p, hsa-miR-519d-3p, hsa-miR-25-3p, hsa-miR-27b-3p, hsa-miR-3169, hsa-miR-130b-3p, hsa-miR-520a-3p, hsa-miR-6783-5p, hsa-miR-665, hsa-miR-519b-5p, hsa-miR-150-5p, hsa-miR-4465, hsa-miR-1306-5p, hsa-miR-548b-5p, hsa-miR-523-5p, hsa-miR-4772-5p, hsa-miR-877-5p, hsa-miR-503-5p, hsa-miR-5583-3p, hsa-miR-495-3p, hsa-miR-3152-5p, hsa-miR-8485,
hsa-miR-3671, hsa-miR-4485-5p, hsa-miR-3681-3p, hsa-miR-4797-5p, hsa-miR-5683, hsa-miR-3130-3p, hsa-miR-6865-5p, hsa-miR-548h-5p, hsa-miR-518d-5p, hsa-miR-1303, hsa-miR-7151-3p, hsa-miR-889-3p, hsa-miR-3129-3p, hsa-miR-199a-5p, hsa-miR-29a-5p, hsa-miR-3663-3p, hsa-miR-23a-3p, hsa-let-7f-5p, hsa-miR-200a-3p, hsa-miR-3173-3p, hsa-miR-18a-3p, hsa-miR-30c-1-3p, hsa-miR-3666, hsa-miR-633, hsa-miR-6824-5p,
hsa-miR-1273h-5p, hsa-miR-6765-3p, hsa-miR-374b-5p, hsa-miR-302d-3p, hsa-miR-4500, hsa-miR-302e, hsa-miR-1297, hsa-miR-4722-5p, hsa-miR-3910, hsa-miR-3127-3p, hsa-let-7c-5p, hsa-miR-6502-3p, hsa-miR-548ah-5p, hsa-miR-3609, hsa-miR-2116-5p, hsa-miR-520b-3p, hsa-miR-708-3p, hsa-miR-6762-5p, hsa-miR-30c-2-3p, hsa-miR-335-3p, hsa-miR-106a-5p, hsa-miR-941, hsa-miR-526a-5p, hsa-miR-548ar-5p, hsa-miR-155-5p,
hsa-miR-424-5p, hsa-miR-4757-5p, hsa-miR-5583-5p, hsa-miR-4528, hsa-miR-660-5p, hsa-miR-130a-3p, hsa-miR-142-3p, hsa-miR-23b-3p, hsa-miR-6744-3p, hsa-miR-5195-3p, hsa-miR-939-3p, hsa-miR-6734-3p, hsa-miR-548ak, hsa-miR-30b-5p, hsa-miR-6770-3p, hsa-miR-223-5p, hsa-miR-598-3p, hsa-miR-3153, hsa-miR-4491, hsa-let-7b-5p, hsa-let-7g-5p, hsa-miR-17-5p, hsa-miR-2276-3p, hsa-miR-1285-3p, hsa-miR-520g-3p,
hsa-miR-6845-5p, hsa-miR-431-5p, hsa-miR-30b-3p, hsa-miR-4510, hsa-miR-6504-3p, hsa-miR-6893-5p, hsa-miR-548j-5p, hsa-miR-588, hsa-miR-323a-3p, hsa-miR-361-3p, hsa-miR-30e-5p, hsa-miR-3187-3p, hsa-miR-186-3p, hsa-miR-4714-3p, hsa-miR-5006-3p, hsa-miR-4712-5p, hsa-miR-15a-3p, hsa-miR-4256, hsa-miR-328-5p, hsa-miR-5580-3p, hsa-miR-6885-5p, hsa-miR-27a-3p, hsa-miR-6778-3p, hsa-miR-3664-5p, hsa-miR-6739-5p,
hsa-miR-506-3p, hsa-miR-124-3p, hsa-miR-6818-3p, hsa-miR-454-3p, hsa-miR-141-3p, hsa-miR-5197-3p, hsa-miR-548i, hsa-miR-2110, hsa-miR-19a-3p, hsa-miR-1298-5p, hsa-miR-548a-5p, hsa-miR-383-3p, hsa-miR-208b-3p, hsa-miR-5591-3p, hsa-miR-511-3p, hsa-miR-4257, hsa-miR-5681a, hsa-miR-624-3p, hsa-miR-4736, hsa-miR-128-3p, hsa-miR-570-5p, hsa-miR-377-3p

microRNA set: proteasomal protein catabolic process (GO:0010498)
